Organism: Mus musculus
Source: Alliance of Genome Resources disease annotations
Evidence codes: IEA electronic annotation

Associated genes (1):
- Cybb (cytochrome b-245, beta polypeptide): implicated via orthology, IEA based on CYBB (Hsa)

Disease: immunodeficiency 34
A phagocyte bactericidal dysfunction characterized by impaired respiratory burst in all types of phagocytes and increased susceptibility to infection by poorly virulent mycobacteria that has material basis in hemizygous mutation in the CYBB gene on chromosome Xp21.1-p11.4.
Identifier: DOID:0112000
Synonyms: AMCBX2; Atypical Mycobacterial Infection, Disseminated, X-Linked 2; Atypical Mycobacterial Infection, Familial Disseminated, X-Linked 2; IMD34; X-linked familial atypical mycobacteriosis 2; X-linked immunodeficiency 34, mycobacteriosis
Parent terms: is a X-linked recessive disease; is a phagocyte bactericidal dysfunction; is a Nontuberculous Mycobacterium Infections
